GO term: acute-phase response
Species: Rattus norvegicus
Database: Gene Ontology annotations
Description: An acute inflammatory response that involves non-antibody proteins whose concentrations in the plasma increase in response to infection or injury of homeothermic animals.
Identifier: GO:0006953
Parent terms: is a acute inflammatory response
Child terms with annotated genes: fever generation (5)
Aspect: biological process
Evidence codes: IBA biological aspect of ancestor; IDA direct assay; IEA electronic annotation; IEP expression pattern; ISO sequence orthology; ISS sequence or structural similarity

Genes annotated directly (25):
- A2m (alpha-2-macroglobulin): involved in, IEP PMID:2468362
- Ahsg (alpha-2-HS-glycoprotein): involved in, ISS; IBA; ISO
- Apcs (amyloid P component, serum): involved in, IBA
- Ass1 (argininosuccinate synthase 1): involved in, IEP PMID:15698416
- Crp (C-reactive protein): involved in, IEP PMID:7056568; IBA
- Epo (erythropoietin): involved in, IEP PMID:19840250
- Fga (fibrinogen alpha chain): involved in, IEP PMID:6185147
- Hamp (hepcidin antimicrobial peptide): involved in, IEP PMID:22469696
- Hfe (homeostatic iron regulator): involved in, IEP PMID:22469696
- Hif1a (hypoxia inducible factor 1 subunit alpha): involved in, IEP PMID:19840250
- Hnrnpk (heterogeneous nuclear ribonucleoprotein K): involved in, IEP PMID:9553145
- Il1rn (interleukin 1 receptor antagonist): involved in, ISO
- Ins2 (insulin 2): involved in, ISO
- Itih4 (inter-alpha-trypsin inhibitor heavy chain 4): involved in, IEA; ISO
- Lbp (lipopolysaccharide binding protein): involved in, IBA; ISO
- Lcn2 (lipocalin 2): involved in, IEP PMID:22249220
- Mptx1 (mucosal pentraxin 1): involved in, IBA
- Plscr1 (phospholipid scramblase 1): involved in, ISO
- Sigirr (single Ig and TIR domain containing): involved in, ISS; ISO
- Stat3 (signal transducer and activator of transcription 3): involved in, IEP PMID:8530402
- Stat5b (signal transducer and activator of transcription 5B): involved in, IDA PMID:17565389
- Tf (transferrin): involved in, IEP PMID:17417667
- Tfr2 (transferrin receptor 2): involved in, IEP PMID:21437659; IEA
- Tfrc (transferrin receptor): involved in, IEP PMID:17417667; IEP PMID:21437659; IEA
- Ugt1a1 (UDP glucuronosyltransferase family 1 member A1): involved in, IEP PMID:9737578

Further genes annotated to more specific terms (4):
Epha3, Il1b, Ptger3, Trpv1
